Organism: Candida tropicalis MYA-3404
Source: Gene Ontology annotations
Aspect: molecular function
Evidence codes: IEA electronic annotation

Genes annotated directly (2):
- ENG1: enables, IEA
- ACF2 (Acf2p): enables, IEA

GO term: endo-1,3(4)-beta-glucanase activity
Catalysis of the endohydrolysis of (1->3)- or (1->4)-linkages in beta-D-glucans when the glucose residue whose reducing group is involved in the linkage to be hydrolyzed is itself substituted at C-3. Substrates include laminarin, lichenin and cereal D-glucans.
Identifier: GO:0052861
Parent terms: is a beta-glucanase activity
